# chondrosarcoma

Organism: Xenopus tropicalis
Source: Alliance of Genome Resources disease annotations
Evidence codes: IEA electronic annotation

A bone sarcoma that has material basis in cells derived from transformed cells that produce cartilage.

Associated genes (5):
- fgfr3 (fibroblast growth factor receptor 3 (achondroplasia, thanatophoric dwarfism)): marker via orthology, IEA based on Fgfr3 (Rno)
- mtor (mechanistic target of rapamycin kinase): implicated via orthology, IEA based on Mtor (Rno)
- taf15 (TATA-box binding protein associated factor 15): implicated via orthology, IEA based on TAF15 (Hsa)
- ext1 (exostosin glycosyltransferase 1): marker via orthology, IEA based on EXT1 (Hsa)
- col2a1 (collagen, type II, alpha 1): implicated via orthology, IEA based on COL2A1 (Hsa)

Further genes annotated to more specific terms (1):
nr4a3

Identifier: DOID:3371
Synonyms: cartilaginous cancer; chondrosarcoma of bone; chondrosarcomas; primary chondrosarcoma of the bone
Parent terms: is a bone sarcoma
Child terms with annotated genes: extraskeletal myxoid chondrosarcoma (1)
